Organism: Homo sapiens
Source: Harmonizome dataset Reactome Pathways 2014
Set type: pathway

Genes (7):
- MAP2K2 (mitogen-activated protein kinase kinase 2)
- MAP2K1 (mitogen-activated protein kinase kinase 1)
- NRAS (NRAS proto-oncogene, GTPase)
- RAF1 (Raf-1 proto-oncogene, serine/threonine kinase)
- KRAS (KRas proto-oncogene, GTPase)
- HRAS (HRas proto-oncogene, GTPase)
- YWHAB (tyrosine 3-monooxygenase/tryptophan 5-monooxygenase activation protein beta)

Gene list: RAF phosphorylates MEK
